# long-chain fatty acid metabolic process

Organism: Saccharomyces cerevisiae S288C
Source: Gene Ontology annotations
Aspect: biological process
Evidence codes: IBA biological aspect of ancestor; IGI genetic interaction; IMP mutant phenotype; NAS non-traceable author statement

The chemical reactions and pathways involving a long-chain fatty acid. A long-chain fatty acid has an aliphatic tail containing 13 to 22 carbons.

Genes annotated directly (8):
- FAA1 (long-chain fatty acid-CoA ligase FAA1): involved in, IBA
- FAA2 (medium-chain fatty acid-CoA ligase FAA2): involved in, IGI with NMT1 PMID:7962057; IMP PMID:7962057; IBA
- FAA3 (long-chain fatty acid-CoA ligase FAA3): involved in, IGI with FAA4 PMID:7962057; IGI with FAA1 PMID:7962057; IBA
- FAA4 (long-chain fatty acid-CoA ligase FAA4): involved in, IBA
- FAT1 (long-chain fatty acid transporter FAT1): involved in, IBA
- PCL1 (Pcl1p): involved in, NAS PMID:15565172
- PCL2 (cyclin PCL2): involved in, NAS PMID:15565172
- PHO85 (cyclin-dependent serine/threonine-protein kinase PHO85): involved in, NAS PMID:15565172

Complexes and other annotated entities (2):
- PCL1-PHO85 kinase complex: involved in, NAS PMID:15565172
- PCL2-PHO85 kinase complex: involved in, NAS PMID:15565172

Further genes annotated to more specific terms (7):
- ACC1 (acetyl-CoA carboxylase ACC1)
- FAS1 (tetrafunctional fatty acid synthase subunit FAS1)
- FAS2 (trifunctional fatty acid synthase subunit FAS2)
- HFA1 (acetyl-CoA carboxylase HFA1)
- PXA1 (ATP-binding cassette long-chain fatty acid transporter PXA1)
- PXA2 (ATP-binding cassette long-chain fatty acid transporter PXA2)
- YHR140W (uncharacterized protein)

Identifier: GO:0001676
Synonyms: long-chain fatty acid metabolism
Parent terms: is a fatty acid metabolic process
Child terms with annotated genes: long-chain fatty acid catabolic process (3); long-chain fatty acid biosynthetic process (4)
